Organism: Macaca mulatta
Source: Gene Ontology annotations
Aspect: molecular function
Evidence codes: IBA biological aspect of ancestor; IEA electronic annotation

Genes annotated directly (5):
- BCAP29 (B cell receptor associated protein 29): enables, IEA
- DUS1L: enables, IEA; IBA
- DUS2: enables, IEA; IBA
- DUS3L: enables, IEA; IBA
- DUS4L: enables, IEA

GO term: tRNA dihydrouridine synthase activity
Catalysis of the reaction: a 5,6-dihydrouridine in tRNA + NAD(P)+ = a uridine in tRNA + H+ + NAD(P)H.
Identifier: GO:0017150
Parent terms: is a RNA dihydrouridine synthase activity; is a catalytic activity, acting on a tRNA
Child terms with annotated genes: tRNA-dihydrouridine16 synthase activity (1); tRNA-dihydrouridine17 synthase activity (1); tRNA-dihydrouridine20 synthase activity (1); tRNA-dihydrouridine47 synthase activity (1); tRNA-dihydrouridine20a synthase activity (2)
